Organism: Saccharomyces cerevisiae S288C
Source: Saccharomyces Genome Database phenotype annotations

Genes whose perturbation gives this phenotype (19):
- AXL1 (Axl1p): null, classical genetics, defective nuclear migration, vesicle accumulation, cell wall degradation and membrane fusion during  PMID:9744878; null, classical genetics, mated to wild type cells, defective in cell fusion with increased prezygote formation, in which cell walls fuse but membranes  PMID:9135999
- BNI1 (formin BNI1): null, classical genetics, mated to wild type cells, defective in cell fusion with increased prezygote formation, in which cell walls fuse but membranes  PMID:9135999
- BUD3 (Bud3p): null, classical genetics PMID:9744878
- CDC42 (Rho family GTPase CDC42): reduction of function, classical genetics, 75% of zygotes fusion-defective PMID:22323294; conditional, classical genetics, elevated temperature (33°C), significant reduction in cell fusion when crossed to a fusion compromised fus2-∆ or fus1-∆ fus2-∆ ma PMID:41160431
- CHS5 (Chs5p): null, classical genetics, mated to wild type cells, defective in cell fusion with increased prezygote formation, in which cell walls fuse but membranes  PMID:9135999
- DIG1 (Dig1p): null, classical genetics, cell fusion during mating is reduced PMID:20852627
- FIG1 (Fig1p): null, classical genetics, reduced temperature (16°C), increase in partial and complete failures in cell fusion; 9 fold PMID:9456310; null, classical genetics, bilateral cell fusion reduced by 25% (~20% unfused and ~6% lysed), with decreased membrane fusion PMID:17151357
- FIG2 (Fig2p): null, classical genetics, reduced temperature (16°C), increase in partial and complete failures in cell fusion; 2 fold PMID:9456310; null, classical genetics, elevated temperature (37°C), 2-fold cell fusion defect is increased to 4-fold by incubation at elevated temperature PMID:12455698
- FUS1 (Fus1p): null, classical genetics, leaky bilateral defect; prezygotes display an aberrant junction or plate which fails to degrade; som PMID:3302672; null, classical genetics, bilateral defect; most arrest as prezygotes with a complete septum, unfused nuclei (90%) and some cy PMID:9614182; null, classical genetics, leaky bilateral defect, 1% of wildtype; mating pairs adhere tightly, but form abnormal zygotes; cont PMID:3313002
- FUS2 (Fus2p): null, classical genetics, leaky bilateral defect; prezygotes display an aberrant junction or plate which fails to degrade; som PMID:3302672; null, classical genetics, bilateral defect; most arrest as prezygotes with a complete septum, unfused nuclei (90%) and some cy PMID:9614182; null, classical genetics, defective nuclear migration, vesicle accumulation, cell wall degradation and membrane fusion during  PMID:9744878; 2 more
- FUS3 (mitogen-activated serine/threonine-protein kinase FUS3): unspecified, classical genetics, bilateral fusion defect; cells form an aberrant zygote-like elongated, bilobed structure containing  PMID:2406028
- GAS1 (1,3-beta-glucanosyltransferase GAS1): null, classical genetics, >20-fold increase in cell fusion failure (to 40%); bilateral defect PMID:41160431
- LRG1 (GTPase-activating protein LRG1): null, classical genetics, intermediate unilateral and severe bilateral mating defects, including septum formation between mati PMID:15514049
- PEA2 (Pea2p): null, classical genetics, mated to wild type cells, defective in cell fusion with increased prezygote formation, in which cell walls fuse but membranes  PMID:9135999
- PRM1 (pheromone-regulated protein PRM1): null, classical genetics, > 50% bilateral cell fusion defect; initial cell wall breakdown occurs, but plasma membranes fusion  PMID:11062271
- RSR1 (Ras family GTPase RSR1): activation, classical genetics, constitutively activated allele inhibits fusion, and acts in a dominant-negative manner in a wt stra PMID:9744878; null, classical genetics, defective nuclear migration, vesicle accumulation, cell wall degradation and membrane fusion during  PMID:9744878
- RVS161 (amphiphysin-like protein RVS161): reduction of function, classical genetics, bilateral defect; most cells arrest with a complete septum, unfused nuclei (72%) and some cytoplasmi PMID:9614182; null, classical genetics, mated to wild type cells, defective in cell fusion with increased prezygote formation, in which cell walls fuse but membranes  PMID:9135999
- SPA2 (Spa2p): null, classical genetics, bilateral defect; most arrest as prezygotes with a complete septum, unfused nuclei (87%) and residua PMID:9614182; null, classical genetics, mated to wild type cells, defective in cell fusion with increased prezygote formation, in which cell walls fuse but membranes  PMID:9135999
- STE2 (alpha-factor pheromone receptor STE2): reduction of function, classical genetics, mating partner is SCY060, which is a STE2 wild-type strain PMID:17369365

Phenotype: cell fusion: decreased
The fusion of individual cells from each partner during mating.
